Organism: Homo sapiens
Source: miEAA, miRBase Seed family mature

microRNAs (2):
hsa-miR-1266-5p, hsa-miR-4518

microRNA set: CUCAGGG
